Gene set: FOS (mouse)
Species: Mus musculus
Database: Enrichr library TRANSFAC and JASPAR PWMs
Set type: genes with a predicted binding motif of a transcription factor near the promoter
Resource: http://jaspar.genereg.net/html/DOWNLOAD/

Genes (1707):
Septin14, 1700018B08Rik, 2200002D01Rik, 2200002J24Rik, 2300002M23Rik, 2510002D24Rik, 2610528J11Rik, 3425401B19Rik, Marchf4, 4930407I10Rik, 4933405O20Rik, 6430548M08Rik, Marchf8, Septin9, 9930111J21Rik1, 9930111J21Rik2, a, A1bg, A430033K04Rik, A4galt, A630073D07Rik, AA986860, Aadac, Aatk, Abca15,
Abcb8, Abcc4, Abhd18, Abi3, Ablim1, ABP1, Abr, Abtb3, Acnat1, Acot5, Acot8, Acox2, Acox3, Acsf2, Acsl3, Acsl5, Acsl6, Acsm4, Adam1b, Adam22, Adamts14, Adamts3, Adap2, Adck2, Adgra1,
Adgrf4, Adgrg1, Adgrl2, Adh4, Adk, Ado, Adora1, Adora3, Adra1b, Aebp1, Aebp2, Agap2, Agbl1, Agfg2, Agxt, AI413582, Aif1l, AIM1, Aimp1, Ajap1, Akap1, Akap4, Akr1c19, Akr1c21, Alas1,
Alb, Aldh1a7, Aldh1l2, Aldoa, Amz2, Anapc11, Angpt1, Angpt2, Ankfn1, Ankk1, Ankrd22, Ankrd54, Ankrd55, Anp32e, Anxa10, Aoc1l1, Aox1, Aox3, Ap2s1, Ap5b1, Apcs, Apip, Apoa4, Apobr, Apol9a,
Apol9b, Aqp7, Ar, Arap3, Arg1, Arhgap17, Arhgap10, Arhgap32, Arhgap39, Arhgap40, Arhgef10l, Arhgef3, Arid4b, Arl14, Arl14ep, Arl16, Arl6ip5, Armc9, Arpp21, Arrb2, Arrdc2, Arsj, Asb8, Asgr1, Asz1,
Atcay, Atg13, Atg2a, Atg9b, Atl3, Atp5mc1, Atp5mj, Atp6v1b1, AW551984, Axdnd1, B3glct, B4galt3, B630019K06Rik, Baalc, Bag3, Bard1, Bbs12, Bbs5, BC018242, BC026439, BC029214, BC125332, BC147527, Bcl2a1a, Bcl2a1b,
Bcl2a1d, Bcl3, Bcl9l, Bend6, Best1, Bhlha9, Bicd1, Bicdl1, Blcap, Bloc1s2, Bmpr1a, Bmpr1b, Bpifc, Btbd6, Btn1a1, Btn2a2, Btnl4, Btnl6, Bud13, Bysl, C130050O18Rik, C1qtnf6, C1ra, C2cd4b, C3,
C5ar2, C78339, Ca5b, Cabcoco1, Cacna1b, Cacna1f, Cacnb4, Cacng7, Cadm4, Cage1, Calcoco2, Cald1, Calhm2, Calm3, Caln1, Camp, Capg, Capn12, Capn2, Capn8, Caprin2, Card10, Casp12, Casz1, Cbarp,
Ccbe1, Ccdc154, Ccdc160, Ccdc162, Ccdc17, Ccdc183, Ccdc187, Ccdc22, Ccdc27, Ccdc30, Ccdc33, Ccdc42, Ccdc43, Ccdc50, Ccdc68, Ccdc7a, Ccdc7b, Ccdc85b, Ccdc9, Ccdc90b, Ccdc91, Ccl22, Ccl27a, Ccl27al, Ccl27b,
Ccl4, Ccl7, Ccng2, Ccr5, Cd151, Cd209e, Cd209f, Cd276, Cd59a, Cd68, Cd69, Cd7, Cdc37l1, Cdca7l, Cdcp3, Cdhr1, Cdhr5, Cdipt, Cdk15, Cdon, Cdyl, Ceacam11, Ceacam13, Ceacam14, Ceacam15,
Ceacam9, Celf6, Cenps, Ces1a, Ces1e, Ces2a, Cetn4, Cfap20dc, Cfap74, Cgn, Chac1, Chchd6, Chek2, Chmp6, Chordc1, Chrna1, Chrna10, Chst10, Cic, Cideb, Cilp, Cimip3, Cimip4, Cirbp, Ciroz,
Cks1brt, Clasp1, Clca2, Clcn3, Cldn12, Cldn15, Cldn20, Cldn4, Clec16a, Clec2g, Clec2l, Clgn, Clhc1, Clic1, Clic5, Clk3, Clmn, Cln3, Clps, Clvs2, Cnfn, Cnksr1, Cnpy1, Cntf, Cntnap3,
Col6a1, Col9a1, Commd4, Cop1, Cops4, Cops7a, Coq10a, Coq10b, Coq8a, Coq8b, Coq9, Cped1, Cplx1, Cpsf3, Cpsf4l, Cpxm1, Crabp2, Crcp, Crk, Crnn, Crygn, Crygs, Csad, Csdc2, Csf1r,
Csf2, Csmd1, Cst8, Cstdc2, Cstdc4, Ctnna1, Ctnnbip1, Cts3, Ctsm, Cubn, Cuedc2, Cwc15, Cxcl10, Cxcl5, Cxcr5, Cxcr6, Cygb, Cyp11a1, Cyp11b1, Cyp19a1, Cyp26b1, Cyp2c55, Cyp2f2, Cyp3a13, Cyp3a57,
Cyp4b1, Cyp4f16, Cyp4f37, Cyp7b1, Cyren, Cytip, D130043K22Rik, Dbndd1, Dcdc2c, Dclk2, Dclre1a, Ddr1, Ddr2, Dedd, Defa32, Defb10, Defb20, Defb25, Defb26, Defb4, Defb5, Defb51, Degs1l, Dele1, Dema1,
Dennd2b, Dennd2c, Depdc1a, Derl1, Dguok, Diablo, Diras2, Dkkl1, Dlk2, Dmc1, Dmd, Dmkn, Dmpk, Dnah2, Dnah5, Dnai3, Dnajb5, Dnajb6, Dnajc6, Dnali1, Dnmt1, Dnmt3l, Dntt, Dock9, Dohh,
Dolk, Dppa3, Drc1, Drc12, Dsg1a, Dsg1b, Dthd1, Dtna, Dtnb, Dusp22, Dync1i2, Dynlrb2, Dynlt1b, Dynlt4, Dyrk4, E2f6, Ear14, Ear4, Eci1, Ecm1, Ecsit, Edar, Efr3a, Eif2ak4, Eif2b5,
Eif4e, Elavl1, Elf2, Elf5, Emp3, Endod1, Eno3, Entpd2, Entpd3, Epb41, Epb41l1, Epc2, Epn1, Erbb3, Ercc1, Erich2, Ermard, Erv3, Esco2, Esr1, Esyt3, Etfb, Etl4, Ets1, Evl,
Evpl, Exo5, Exoc5, Exoc6, Eya2, F11, F2rl2, Fabp4, Faf2, Fam107a, Fam107b, Fam124b, Fam133b, Fam163b, Fam167a, Fam174c, Fam3a, FAM47A-PS, Fam53c, Fam89a, Fancc, Fancd2os, Fank1, Fblim1, Fbp2,
Fbxl12, Fbxo44, Fbxw5, Fchsd1, Fcrl1, Fcrlb, Fer, Ferry3, Fetub, Fez2, Fgd4, Fgl1, Fgl2, Fhod1, Filip1, Fis1, Fkbp6, Fkbpl, Flnc, Foxa1, Foxe3, Foxl3, Foxn3, Frmd4a, Frmpd3,
Frmpd4, Fshb, Ftdc1, Fut2, Fut2b, G6pc1, Gabbr1, Gadl1, Gal, Galnt15, Gapdhs, Garin1a, Garin5b, Garre1, Gbp2, Gbp5, Gbp6, Gdi2, Gdpd3, Gfpt2, Ggt6, Gimap8, Gja1, Gjb4, Glb1,
Gldn, Gli3, Glo1, Glrx, Glud1, Glyat, Gm10439, Gm11541, Gm12886, Gm13271, Gm14137, Gm14461, Gm14744, Gm15080, Gm15085, Gm15093, Gm15097, Gm15104, Gm15107, Gm15114, Gm15127, Gm1527, Gm16451, Gm3336, Gm4799,
Gm4832, Gm5414, Gm6760, Gm829, Gmeb1, Gnas, Gngt1, Golga2, Gorab, Gpc5, Gpnmb, Gpr161, Gpr183, Gpr27, Grb10, Grin2d, Grxcr2, Gsg1l, Gspt1, Gsta2, Gstcd, Gstm5, Gstm6, Gstm7, Gtf2a1,
Gtpbp10, Gtpbp2, Gtsf1l, Guca1b, Gzmb, H1f8, H2-K1, H2-M1, H2-M10.3, H2-M10.5, H2-M9, H2-Q4, H2-Q6, H2-Q7, H2-Q8, H2-Q9, H2ac4, H2al1m, H2ap, H2bc14, H3f3b, H4c14, Hacl2, Haus5, Havcr1,
Hbb-bs, Hbp1, Hcfc1r1, Hdac3, Hdac7, Hdx, Helz, Heph, Herpud2, Hexa, Hfe, Hgd, Hgh1, Hgs, Hhatl, Higd1a, Hilpda, Hmgcll1, Hmx1, Hnrnpf, Hnrnpll, Hopx, Hpd, Hsd17b2, Hsf2,
Hsf2bp, Hsh2d, Hsp90ab1, Hspa5, Hspbap1, Htatip2, Htra3, Hyal4, Hyal5, Id1, Idnk, Ids, Ifi208, Ifi35, Ifi47, Ifitm6, Ifna13, Ifng, Ift46, Ift54, Igsf6, Il16, Il1rn, Il20ra, Il22ra2,
Il27, Il36b, Il6, Il9, Inip, Ipo5, Iqcf1, Iqcf3, Isca1, Isg20, Ist1, Isy1, Itfg1, Itga4, Itga5, Itgad, Itgam, Itgax, Itih2, Itm2b, Itprid1, Itpripl1, Ivl, Jakmip1, Jsrp1,
Kat6b, Kat8, Kcng1, Kcng4, Kcnip1, Kcnip4, Kcnj8, Kcnn3, Kcnn4, Kcnrg, Kcnt1, Kctd14, Kdm4a, Keg1, Kif13b, Kif23, Kiss1, Kiss1r, Klc1, Klf4, Klf9, Klhl20, Klhl40, Klk10, Klk13,
Klk6, Klrb1a, Klrd1, Klrg1, Klri2, Krt16, Krt33b, Krt76, Krt8, Krt86, Krtap10-20, Krtap13-1, Krtap2-22, Krtap3-2, Krtap4-13, Krtap4-16, Krtap4-20, Krtap4-21, Krtap4-23, Krtap4-25, Kxd1, Lactb2, Lair1, Lamc1, Lancl2,
Lao1, Laptm4a, Larp6, Lce1i, Nrl, Lcn3, Lcn6, Lctl, Ldb3, Ldhd, Ldlrad1, Ldlrap1, Lelp1, Lepr, Lif, Lifr, Lims1, Lingo3, Lipe, Liph, Lipt2, Lmbrd1, Lmna, Lmo2, Lmo3, Lmtk2,
Lonp2, Lpar2, Lpin1, Lpin3, Lrp1b, Lrrc10b, Lrrc14b, Lrrc26, Lrrc32, Lrrc37, Lrrc51, Lrrc74b, Lrrc8b, Lrrc8e, Lrrd1, Lsp1, Ltap1, Ltbp3, Ltf, Luzp4, Lypd3, Lypla2, Lyrm4, Lyve1, Macrod1,
Magea9, Mal, Map1a, Map3k10, Map3k13, Map3k14, Mapkapk5, Mapre3, Mark2, Masp2, Mbd4, Mbtps2, Mc2r, Mcpt9, Mdh1, Mdh2, Med18, Med19, Meikin, Met, Mettl22, Mettl26, Mettl27, Mettl6, Mfap3,
Mfsd2b, Mfsd8, Mga, Mgat4c, Mia2, Mical2, Mideas, Mill2, Minar2, Mindy3, Mlc1, Mlh1, Mmp1a, Mmp1b, Mmp3, Mmp9, Mmrn2, Mob3a, Mocos, Mok, Mon1b, Morf4l1, Mpdu1, Mpl, Mpp4,
Mpv17l, Mpzl2, Mrgpra1, Mrgprb2, Mrgprd, Mrgprg, Mrgprx2, Mrpl13, Mrpl33, Mrps21, Mrps5, Ms4a1, Mslnl, Mt2, Psap, Mthfd2, Mthfs, Mtmr11, Muc13, Muc19, Mup10, Mup11, Mup13, Mup17, Mup19,
Mup2, Mup15, Mup4, Mup7, Mup8, Mup9, Myf5, Myf6, Myh15, Myl1, Myl6b, Mymk, Myo7a, Myof, Myoz2, N4bp3, Naa15, Naa35, Naf1, Nags, Nanos2, Nars1, Nat8f1, Natd1, Ncapg2,
Ncoa4, Ncoa5, Ndc80, Ndel1, Ndrg1, Ndrg3, Ndst3, Ndufa5, Necap2, Neu1, Neurod1, Nfat5, Nfkbie, Ngly1, Nherf2, Nhlrc2, Nipal3, Nisch, Nkd1, Nlrp4c, Nlrp4g, Nlrp6, Nme1, Nme2, Nmnat2,
Nmnat3, Nms, Nol12, Nop10, Nop9, Nos1ap, Npdc1, Nppc, Nps, Npy1r, Nr2c2ap, Nr2f6, Nr4a3, Nrxn2, Nsd3, Nsg1, Nsmce2, Nt5c1b, Nt5dc2, Nt5dc3, Ntng2, Nts, Nup210l, Nup214, Nup35,
Nup62cl, Nxf1, Oas3, Obox1, Obox2, Obox5, Obox7, Ocel1, Ocln, Olfm2, Olfm3, Olfml1, Oog2, Opa3, Optc, Or10a3b, Or10a3n, Or10ab5, Or10d1, Or10d1b, Or10d1c, Or10q3, Or10v9, Or11m3, Or12j5,
Or13a18, Or13c7d, Or13p5, Or1i2, Or1j19, Or1j20, Or1n1, Or2r3, Or2t48, Or2y13, Or2y14, Or2y3, Or3a10, Or4a15, Or4a2, Or4a47, Or4a69, Or4a73, Or4b1c, Or4c100, Or4c31, Or4c35, Or4c58, Or4f62, Or4g16,
Or4k15c, Or4k2, Or4k6, Or4p18, Or4p19, Or51a39, Or51e2, Or51h1, Or51h5, Or51r1, Or51t4, Or52e5, Or52p1, Or52u1, Or5a1, Or5ac17, Or5ac19, Or5ac23, Or5au1, Or5e1, Or5g9, Or5l13, Or5o1, Or5p66, Or5p79,
Or5p81, Or6ae1, Or6b2, Or6b2b, Or6c1b, Or6c201, Or6c33, Or6c69b, Or6c88, Or6k2, Or7a39, Or7d11, Or7e175, Or7g17, Or8b1, Or8b1d, Or8b37, Or8b39, Or8b4, Or8b49, Or8b56, Or8b57, Or8c10, Or8c11, Or8c20,
Or8d1, Or8g24, Or8g32, Or8g37, Or8h10, Or8k27, Or8k3b, Or8u3, Or8u8, Or9i14, Or9q2, Or9s27, Orm3, Osbpl10, Osgepl1, Otogl, Ott, Ovol1, Oxsm, P2ry13, P2ry2, Pabpc4, Pacsin1, Padi4, Pak3,
Pank3, Pard3b, Parl, Parp16, Parp8, Pate1, Pate11, Pate12, Pate13, Patj, Pawr, Pbdc1, Pcbp3, Pcdh12, Pcdha3, Pcdha7, Pcdhb13, Pcdhb8, Pcdhgc5, Pck1, Pcmtd2, Pcsk6, Pcyt1b, Pdcd7, Pde1c,
Pde2a, Pde6b, Pdhb, Pdlim2, Pdlim7, Pdzrn4, Pex5l, Pf4, Pfn1, Pgm5, Pgrmc2, Phactr3, Phlda2, Pi15, Pianp, Pigz, Pik3c2g, Pikfyve, Pim1, Pip4p1, Pip5kl1, Pir, Pithd1, Pkib, Pkig,
Pkn3, Pkp3, Pla2g2e, Pla2g4d, Pla2g5, Plaat1, Plaat5, Plbd2, Plcd1, Plce1, Pld4, Plec, Plek2, Plekha4, Plekhn1, Plin5, Plk4, Pmfbp1, Pmp2, Pnck, Pnlip, Pnp2, Pola1, Polr1h, Polr2f,
Polr3e, Pomp, Potefam3a, Potefam3e, Ppfia2, Ppih, Ppm1a, Ppm1m, Ppp1r16b, Ppp1r18, Ppp6r3, Praf2, Pram1, Pramel12, Pramel26, Pramel6, Prcd, Prelid1, Prf1, Prh1, Prkab1, Prkag3, Prkcg, Pkd2, Prl3a1,
Prl3c1, Prl7d1, Prl8a9, Prorp, Prpf40b, Prps1, Prr5l, Prr9, Prrt3, Prss22, Psapl1, Psd2, Psg19, Psg20, Psg22, Psg26, Psg28, Psma3, Psma4, Psmb4, Psmb7, Psmc6, Psmd11, Psmd14, Psme1,
Ptafr, Ptchd3, Ptgds, Ptk6, Ptpn1, Ptprh, Ptprr, Puf60, Pus1, Pvalb, Pxmp4, Qars1, Rab11fip3, Rab22a, Rab31, Rab40b, Rab5a, Rabgap1l, Rac2, Ralb, Rap2a, Rapgefl1, Rasgrp3, Rassf2, Rbfox2,
Rbm11, Rbm22, Rbm33, Rbpj, Rbsn, Rdh1, Rdh10, Rdh12, Rdh19, Rdh9, Reep3, Rell2, Renbp, Retreg1, Retsat, Rexo1, Rftn2, Rgs2, Rhbdd2, Rhbdf1, Rhoj, Rims4, Riok2, Ripk1, Rnase9,
Rnaseh2a, Rnaseh2b, Rnf111, Rnf115, Rnf121, Rnf168, Rnf180, Rnf224, Sag, Ror1, Rp1, Rp2, Rpgr, Rpl36al, Rpl39l, Rpl3l, Rpl7, Rpp30, Rprml, Rps20, Rps3, Rps6ka4, Rrm1, Rrp1b, Rrp9,
Rsad1, Rsf1, Rspo4, Rtkn, Rtn4, Rubcn, Rufy1, Runx1, Runx2, Runx3, Rxfp3, S100a11, S100a14, S100a7l2, Saal1, Samd8, Satl1, Sbk3, Scamp1, Scap, Scarb1, Sclt1, Scpep1, Scpppq1, Sdr16c6,
Sec61b, Sec62, Seh1l, Selenok, Selenow, Selp, Selplg, Sema3a, Sema3d, Sema6b, Serpina12, Serpina3a, Serpina6, Serpinb11, Spic, Serpinb8, Serpinb9c, Serpinc1, Serpind1, Sertad4, Sfn, Sftpa1, Sftpd, Sfxn1, Sfxn4,
Sgk2, Sgms1, Sgms2, Sgpp2, Sgsm3, Sh2d1b1, Sh3bp2, Sh3bp4, Sh3yl1, Shcbp1, Shmt2, Shtn1, Siae, Siglecg, Sir2l1, Sirt5, Skint1, Skp2, Slamf6, Slc10a5, Slc13a2, Slc13a5, Slc15a1, Slc17a2, Slc17a3,
Slc1a1, Slc22a2, Slc22a4, Slc23a3, Slc24a1, Mup1, Slc25a48, Slc25a54, Slc26a2, Slc28a2b, Slc2a7, Slc2a8, Slc33a2, Slc34a1, Slc35e4, Slc36a2, Slc36a3, Slc38a1, Slc38a3, Slc39a13, Slc44a5, Slc47a1, Slc49a4, Slc4a11, Slc52a3,
Slc5a10, Slc6a14, Slc9a5, Slco2b1, Slco5a1, Slco6d1, Slfn2, Slfn5, Slmap, Slurp2, Smarca2, Smarcd1, Smchd1, Smco2, Smgc, Smim20, Smok2b, Smr2, Smr2l, Snai3, Snap25, Snapc4, Sncg, Snf8, Snrk,
Snrnp70, Snrpc, Snx6, Snx7, Soat1, Sorbs1, Sox9, Sp3, Spa17, Spaca1, Spaca4, Spag11b, Spag9, Spata4, Spats1, Spdl1, Specc1, Spice1, Spink6, Spmip10, Spmip6, Spn, Spns2, Spopl, Sprr1a,
Sprr2a1, Sprr2a2, Sprr2d, Sprr2i, Sprr2k, Spsb1, Spta1, Sqle, Sqstm1, Srrm3, Srsf1, Srsf7, Srxn1, Ssc4d, Ssh2, Ssmem1, Ssxb15, St6galnac6, Stac3, Stat4, Stat6, Sting1, Stk26, Stk3, Stk40,
Stoml2, Stpg1, Stpg3, Stpg4, Stra6l, Strip1, Suclg1, Sult2a7, Suv39h1, Svil, Syce1l, Syne1, Synm, Synpo, Sypl1, Sytl1, Tacstd2, Tagln2, Tagln3, Tbc1d24, Tbc1d9b, Tbk1, Tceal9, Me1, Tcf4,
Tcof1, Tcta, Tdpoz4, Tdpoz8, Tdrd7, Teddm1b, Tent5d, Tex13c1, Tex19.1, Tff3, Tfg, Tgfb1i1, Tgfbi, Tgif2lx1, Tgif2lx2, Thbs1, Themis3, Thg1l, Thoc2, Thsd4, Ticam1, Ticrr, Tifab, Tigit, Timd2,
Timp1, Tlnrd1, Tlr4, Tlr6, Tlr9, Tm4sf1, Tm4sf19, Tm4sf20, Tm4sf4, Tm7sf2, Tmc4, Tmcc3, Tmco4, Tmem11, Tmem158, Tmem175, Tmem184a, Tmem202, Tmem252, Tmem86b, Tmem95, Tmie, Tmigd1, Tmod2, Tmppe,
Tmprss11f, Tmprss11g, Tmprss3, Tnfrsf26, Tnfsf9, Tnip3, Tnnc1, Tnnt3, Tnpo2, Tom1l1, Tomm20l, Toporsl, Tor1aip1, Tor1aip2, Tpm1, Tpsb2, Trim17, Trim2, Trim29, Trim30b, Trim44, Trim54, Trim6, Trim69, Trmt44,
Trnau1ap, Trpc2, Trpv3, Tsnax, Tspan8, Tssk1, Ttc1, Ttc39a, Ttn, Ttr, Txndc11, Txndc15, Tysnd1, Tyw3, Ubap1l, Ube2f, Ube2t, Ube2v1, Ubl5, Ubn2, Ubqlnl, Uchl3, Ucn2, Ugt1a1, Ugt1a5,
Ugt1a7c, Unc93a, Unc93a2, Unkl, Usp10, Usp38, Usp53, Utp14b, Uvrag, Uxs1, Vcam1, Vcp, Vdac2, Vill, Vim, Vma22, Vmn1r11, Vmn1r117, Vmn1r12, Vmn1r129, Vmn1r13, Vmn1r14, Vmn1r152, Vmn1r18, Vmn1r187,
Vmn1r20, Vmn1r22, Vmn1r23, Vmn1r240, Vmn1r241, Vmn1r245, Vmn1r25, Vmn1r254, Vmn1r255, Vmn1r260, Vmn1r6, Vmn1r61, Vmn1r62, Vmn1r8, Vmn1r9, Vmn2r10, Vmn2r104, Vmn2r120, Vmn2r14, Vmn2r30, Vmn2r31, Vmn2r33, Vmn2r36, Vmn2r40, Vmn2r41,
Vmn2r42, Vmn2r46, Vmn2r47, Vmn2r48, Vmn2r49, Vmn2r53, Vmn2r54, Vmn2r55, Vmn2r56, Vmn2r65, Vmn2r73, Vmn2r83, Vmn2r99, Vrk2, Vsig1, Vsx1, Vwa1, Vwa7, Wars1, Wasf3, Wbp1l, Wdfy2, Wdfy3, Wdpcp, Wdr11,
Wdr47, Wdr95, Wfdc11, Wnt10b, Wnt3a, Xab2, Xaf1, Xirp1, Xpo7, Xpot, Xrcc5, Xtbd1, Xylt1, Yju2, Yju2b, Ypel4, Zar1l, Zbtb32, Zbtb46, Zc3hav1, Zcchc3, Zdhhc17, Zdhhc3, Zdhhc4, Zeb2os,
Zfand4, Zfp109, Zfp112, Zfp212, Zfp273, Zfp329, Zfp35, Zfp354b, Zfp385c, Zfp407, Zfp449, Zfp458, Zfp459, Zfp46, Zfp51, Zfp52, Zfp54, Zfp541, Zfp579, Zfp607b, Zfp609, Zfp638, Zfp641, Zfp667, Zfp68,
Zfp7, Zfp703, Zfp719, Zfp729a, Zfp738, Zfp747, Zfp747l1, Zfp758, Zfp771, Zfp772, Zfp791, Zfp820, Zfp827, Zfp871, Zfp882, Zfp954, Zfp957, Zfp963, Zfp983, Zfp997, Zfr2, Zg16, Zkscan7, Zp1, Zpld1,
Zpr1, Zranb1, Zscan21, Zscan22, Zscan4c, Zyx
